Organism: Canis lupus familiaris
Source: Gene Ontology annotations
Aspect: biological process
Evidence codes: IEA electronic annotation

Genes annotated directly (1):
- DNAJC19 (DnaJ heat shock protein family (Hsp40) member C19): involved in, IEA

Further genes annotated to more specific terms (1):
SPATA18

GO term: regulation of cardiolipin metabolic process
Any process that modulates the frequency, rate or extent of cardiolipin metabolic process.
Identifier: GO:1900208
Synonyms: regulation of cardiolipin metabolism
Parent terms: is a regulation of phospholipid metabolic process
Regulates: regulates cardiolipin metabolic process
Child terms with annotated genes: positive regulation of cardiolipin metabolic process (1)
